mig-15
Caenorhabditis elegans, WormEnrichr library PPI Hubs BioGRID 2018

Set type: interaction partners of the named gene

Genes (18):
F36A2.10, epic-1, hsp-1, slfl-5, rack-1, T28C6.7, pal-1, csn-5, hst-2, fmo-3, dnj-10, trmt-6, ttx-1, dct-1, oaz-1, T28D9.1, uaf-1, ahcy-1
